Structure: RIMR
Species: Caenorhabditis elegans
Database: Alliance of Genome Resources curated wild-type expression
Description: Ring motor neuron
Identifier: WBbt:0005053
Parent terms: is a lateral ganglion right neuron; is a RIM; is a head neuron

Genes expressed here (58):
- aat-1 (Large neutral amino acids transporter small subunit 1): (adult Ce, in situ reporter) PMID:32675325
- acr-15 (Acetylcholine receptor subunit alpha-type acr-15): (Nematoda Life Stage, in situ reporter) PMID:17081982
- add-1 (Adducin-related protein 1;Class II aldolase/adducin N-terminal domain-containing protein): (Nematoda Life Stage, in situ reporter) PMID:22307086
- alh-9 (Putative aldehyde dehydrogenase family 7 member A1 homolog): (Nematoda Life Stage, in situ reporter) PMID:36413500
- cam-1 (Tyrosine-protein kinase receptor cam-1): (Nematoda Life Stage, in situ reporter) PMID:10556063
- ceh-100 (Homeobox domain-containing protein): (L4 larva Ce, expression assay) PMID:32814896
- ceh-21 (Homeobox protein ceh-21): (L4 larva Ce, in situ reporter) PMID:32814896
- ceh-27 (Homeobox domain-containing protein): (L4 larva Ce, in situ reporter) PMID:32814896
- ceh-30 (Homeobox protein ceh-30): (L4 larva Ce, in situ reporter) PMID:32814896
- ceh-38 (Homeobox protein ceh-38;One cut domain family member): (L4 larva Ce, in situ reporter) PMID:32814896
- ceh-39 (Homeobox protein ceh-39): (L4 larva Ce, in situ reporter) PMID:32814896
- ceh-41 (Homeobox domain-containing protein): (L4 larva Ce, in situ reporter) PMID:32814896
- ceh-44 (Homeobox protein cut-like ceh-44): (L4 larva Ce, expression assay) PMID:32814896
- ceh-48 (One cut domain family member): (L4 larva Ce, in situ reporter) PMID:32814896
- ceh-58 (Homeobox domain-containing protein): (L4 larva Ce, expression assay) PMID:32814896
- ceh-74 (Homeobox domain-containing protein): (L4 larva Ce, in situ reporter) PMID:32814896
- ceh-82 (Homeobox domain-containing protein): (L4 larva Ce, in situ reporter) PMID:32814896
- ceh-88 (Homeobox domain-containing protein): (L4 larva Ce, in situ reporter) PMID:32814896
- ceh-89 (Homeodomain-only protein): (L4 larva Ce, expression assay) PMID:32814896
- cex-1 (Calexcitin-1): (Nematoda Life Stage, in situ reporter) PMID:25594177; (Nematoda Life Stage, in situ reporter) PMID:19356718
- che-7 (Innexin): (Nematoda Life Stage, in situ reporter) PMID:19621339
- ckr-1 (G-protein coupled receptors family 1 profile domain-containing protein): (Nematoda Life Stage, in situ reporter) PMID:35139370
- crh-1 (CREB homolog crh-1): (Nematoda Life Stage, in situ reporter) PMID:31413073
- eat-4 (Major facilitator superfamily (MFS) profile domain-containing protein;putative vesicular glutamate transporter eat-4): (Nematoda Life Stage, in situ reporter) PMID:33378642; (Nematoda Life Stage, in situ reporter) PMID:24243022
- efn-2 (Ephrin RBD domain-containing protein): (Nematoda Life Stage, in situ reporter) PMID:23979582
- flp-18 (SVPGVLRF-amide 3): (Nematoda Life Stage, in situ reporter) PMID:35239681; (Nematoda Life Stage, in situ reporter) PMID:14555955; 2 more
- flp-7 (TPMQRSSMVRF-amide 2): (Nematoda Life Stage, in situ reporter) PMID:33378642
- frpr-18 (FMRFamide peptide receptor frpr-18): (Nematoda Life Stage, in situ reporter) PMID:27585848
- gcy-13 (Receptor-type guanylate cyclase gcy-13): (Nematoda Life Stage, in situ reporter) PMID:33378642; (Nematoda Life Stage, in situ reporter) PMID:16547101
- glc-3 (Ig-like domain-containing protein): (Nematoda Life Stage, in situ reporter) PMID:33378642
- glr-1 (Glutamate receptor 1): (Nematoda Life Stage, in situ reporter) PMID:11222641; (Nematoda Life Stage, in situ reporter) PMID:33378642; 1 more
- glr-4 (GLutamate Receptor family (AMPA)): (Nematoda Life Stage, in situ reporter) PMID:11222641; (Nematoda Life Stage, in situ reporter) PMID:33378642
- glr-5 (GLutamate Receptor family (AMPA)): (Nematoda Life Stage, in situ reporter) PMID:11222641
- goa-1 (Guanine nucleotide-binding protein G(o) subunit alpha): (Nematoda Life Stage, in situ reporter) PMID:7886454
- got-1.2 (Aspartate aminotransferase, cytoplasmic): (Nematoda Life Stage, in situ reporter) PMID:29649217
- hst-2 (Heparan sulfate 2-O-sulfotransferase hst-2): (Nematoda Life Stage, in situ reporter) PMID:26976619
- hst-6 (Heparan-sulfate 6-O-sulfotransferase): (Nematoda Life Stage, in situ reporter) PMID:26976619
- lin-11 (Protein lin-11): (L4 larva Ce, expression assay) PMID:32814896
- lin-41 (Protein lin-41): (Nematoda Life Stage, expression assay) PMID:35622497
- lite-1 (High-energy light unresponsive protein 1): (Nematoda Life Stage, in situ reporter) PMID:25640076
- magi-1 (Guanylate kinase;Membrane-associated guanylate kinase, WW and PDZ domain-containing protein 2;PDZ domain-containing protein): (Nematoda Life Stage, in situ reporter) PMID:19551147
- mgl-2 (G-protein coupled receptors family 3 profile domain-containing protein): (Nematoda Life Stage, in situ reporter) PMID:31015396
- mod-1 (Serotonin-gated chloride channel mod-1): (Nematoda Life Stage, in situ reporter) PMID:22491324
- ncr-1 (NPC intracellular cholesterol transporter 1 homolog 1): (Nematoda Life Stage, in situ reporter) PMID:15509773
- nlp-18 (Neuropeptide-Like Protein): (Nematoda Life Stage, in situ reporter) PMID:35139370
- nmr-1 (LITAF domain-containing protein): (Nematoda Life Stage, in situ reporter) PMID:11545720; (Nematoda Life Stage, in situ reporter) PMID:11222641; 1 more
- nmr-2 (Ionotropic glutamate receptor C-terminal domain-containing protein;PBPe domain-containing protein): (Nematoda Life Stage, in situ reporter) PMID:11222641
- ocr-2 (Ion transport domain-containing protein): (Nematoda Life Stage, in situ reporter) PMID:33378642
- pdf-2 (Pigment dispersing factor homolog pdf-2): (Nematoda Life Stage, in situ reporter) PMID:19686386
- rig-6 (Contactin rig-6): (Nematoda Life Stage, in situ reporter) PMID:19341471
- syg-1 (Ig-like domain-containing protein;Synaptogenesis protein syg-1): (Nematoda Life Stage, in situ reporter) PMID:19341471
- syg-2 (Nephrin;Synaptogenesis protein syg-2): (Nematoda Life Stage, in situ reporter) PMID:19341471
- tax-6 (Serine/threonine-protein phosphatase 2B catalytic subunit): (Nematoda Life Stage, in situ reporter) PMID:11879652
- tdc-1 (Tyrosine decarboxylase): (Nematoda Life Stage, immunohistochemistry) PMID:15848803; (Nematoda Life Stage, in situ reporter) PMID:25594177
- ubr-1 (E3 ubiquitin-protein ligase ubr-1): (Nematoda Life Stage, in situ reporter) PMID:29649217
- unc-8 (Degenerin unc-8): (Nematoda Life Stage, in situ reporter) PMID:33378642
- zag-1 (Zinc finger E-box-binding homeobox protein zag-1): (L4 larva Ce, in situ reporter) PMID:32814896; (Nematoda Life Stage, in situ reporter) PMID:30291162
- zfh-2 (Zinc Finger and Homeobox;Zinc finger homeobox protein 4;Zinc finger protein): (L4 larva Ce, expression assay) PMID:32814896
